# negative regulation of protein localization to cilium

Organism: Xenopus tropicalis
Source: Gene Ontology annotations
Aspect: biological process
Evidence codes: IBA biological aspect of ancestor

Any process that stops, prevents or reduces the frequency, rate or extent of protein localization to cilium.

Genes annotated directly (1):
- lztfl1 (leucine zipper transcription factor like 1): involved in, IBA

Identifier: GO:1903565
Synonyms: down regulation of protein localization to cilium; down-regulation of protein localization to cilium; downregulation of protein localization to cilium
Parent terms: is a regulation of protein localization to cilium; is a negative regulation of protein localization
Regulates: negatively regulates protein localization to cilium
